Organism: Mus musculus
Source: miEAA, miRTarBase mature

microRNAs (2):
- mmu-miR-382-5p
- mmu-miR-758-3p

microRNA set: Spryd4
